Relations of Homo sapiens PARD3B in MSigDB transcription factor motif sets, through Pathway Commons

PARD3B has its expression controlled by MYOD1; MYOG; TCF3.